Gene set: LINC02386
Species: Homo sapiens
Database: Enrichr library lncHUB lncRNA Co-Expression
Set type: genes whose expression correlates most with the named gene across public RNA-seq samples
Resource: https://amp.pharm.mssm.edu/lnchub/

Genes (100):
- PANK4 (pantothenate kinase 4 (inactive))
- DROSHA (drosha ribonuclease III)
- C1orf159 (chromosome 1 open reading frame 159)
- ZNF630 (zinc finger protein 630)
- STK35 (serine/threonine kinase 35)
- PRAME (PRAME nuclear receptor transcriptional regulator)
- USO1 (USO1 vesicle transport factor)
- CCNL2 (cyclin L2)
- FBXO27 (F-box protein 27)
- PATL1 (PAT1 homolog 1, processing body mRNA decay factor)
- RIMBP3 (RIMS binding protein 3)
- ERLIN2 (ER lipid raft associated 2)
- ZNF322 (zinc finger protein 322)
- MMP23B (matrix metallopeptidase 23B)
- WFDC13 (WAP four-disulfide core domain 13)
- UBE2J2 (ubiquitin conjugating enzyme E2 J2)
- PLPBP (pyridoxal phosphate binding protein)
- GNB1 (G protein subunit beta 1)
- RAB36 (RAB36, member RAS oncogene family)
- SLC10A4 (solute carrier family 10 member 4)
- GATAD2A (GATA zinc finger domain containing 2A)
- KCNK2 (potassium two pore domain channel subfamily K member 2)
- CDK16 (cyclin dependent kinase 16)
- PRXL2B (peroxiredoxin like 2B)
- ABCA10 (ATP binding cassette subfamily A member 10)
- CEP250 (centrosomal protein 250)
- RAB3IP (RAB3A interacting protein)
- ADAD2 (adenosine deaminase domain containing 2)
- OR6C65 (olfactory receptor family 6 subfamily C member 65)
- ATAD3B (ATPase family AAA domain containing 3B)
- METTL8 (methyltransferase 8, tRNA N3-cytidine)
- PUSL1 (pseudouridine synthase like 1)
- ASH2L (ASH2 like, histone lysine methyltransferase complex subunit)
- ZAR1 (zygote arrest 1)
- MPHOSPH6 (M-phase phosphoprotein 6)
- HK2 (hexokinase 2)
- ZNF280A (zinc finger protein 280A)
- TACC1 (transforming acidic coiled-coil containing protein 1)
- BTG4 (BTG anti-proliferation factor 4)
- CNOT2 (CCR4-NOT transcription complex subunit 2)
- TSPAN19 (tetraspanin 19)
- MIB2 (MIB E3 ubiquitin protein ligase 2)
- MARF1 (meiosis regulator and mRNA stability factor 1)
- DCAF17 (DDB1 and CUL4 associated factor 17)
- NSD3 (nuclear receptor binding SET domain protein 3)
- DHX35 (DEAH-box helicase 35)
- MPV17L (MPV17 mitochondrial inner membrane protein like)
- H2BW2 (H2B.W histone 2)
- GSPT1 (G1 to S phase transition 1)
- LSM1 (LSM1 homolog, mRNA degradation associated)
- RBCK1 (RANBP2-type and C3HC4-type zinc finger containing 1)
- MAPK1 (mitogen-activated protein kinase 1)
- FOXRED2 (FAD dependent oxidoreductase domain containing 2)
- TTPAL (alpha tocopherol transfer protein like)
- ZNF280B (zinc finger protein 280B)
- HDAC9 (histone deacetylase 9)
- TGIF2-RAB5IF (TGIF2-RAB5IF readthrough)
- DNAAF10 (dynein axonemal assembly factor 10)
- SPINK5 (serine peptidase inhibitor Kazal type 5)
- BAG4 (BAG cochaperone 4)
- SLC6A15 (solute carrier family 6 member 15)
- MAGEA9 (MAGE family member A9)
- NOC2L (NOC2 like nucleolar associated transcriptional repressor)
- OR9K2 (olfactory receptor family 9 subfamily K member 2)
- BLCAP (BLCAP apoptosis inducing factor)
- FRS2 (fibroblast growth factor receptor substrate 2)
- SDF4 (stromal cell derived factor 4)
- ZNF674 (zinc finger protein 674)
- RER1 (retention in endoplasmic reticulum sorting receptor 1)
- SSU72 (SSU72 homolog, RNA polymerase II CTD phosphatase)
- CDK11B (cyclin dependent kinase 11B)
- OR10H5 (olfactory receptor family 10 subfamily H member 5)
- MAGEA9B (MAGE family member A9B)
- RIMBP3C (RIMS binding protein 3C)
- CSTF2 (cleavage stimulation factor subunit 2)
- SLC2A1 (solute carrier family 2 member 1)
- RMI2 (RecQ mediated genome instability 2)
- EIF4EBP1 (eukaryotic translation initiation factor 4E binding protein 1)
- INTS11 (integrator complex subunit 11)
- KRABD4 (KRAB domain containing 4)
- TGIF2LX (TGFB induced factor homeobox 2 like X-linked)
- TTC23L (tetratricopeptide repeat domain 23 like)
- BRF2 (BRF2 general transcription factor IIIB subunit)
- ELK1 (ETS transcription factor ELK1)
- KHDC1 (KH domain containing 1)
- PLPP5 (phospholipid phosphatase 5)
- CPTP (ceramide-1-phosphate transfer protein)
- TOP3B (DNA topoisomerase III beta)
- TMEM131 (transmembrane protein 131)
- CPNE1 (copine 1)
- RSL1D1 (ribosomal L1 domain containing 1)
- PBX4 (PBX homeobox 4)
- DDHD2 (DDHD domain containing 2)
- DAPL1 (death associated protein like 1)
- ADAM9 (ADAM metallopeptidase domain 9)
- SKI (SKI proto-oncogene)
- GPNMB (glycoprotein nmb)
- ATAD3A (ATPase family AAA domain containing 3A)
- CCT2 (chaperonin containing TCP1 subunit 2)
- UBA1 (ubiquitin like modifier activating enzyme 1)
